Organism: Homo sapiens
Source: Harmonizome dataset GO Biological Process Annotations
Set type: biological process
Association: gene-biological process associations from curated gene annotations
Measurement: association by literature curation

Genes (44):
RANBP2 CTDNEP1 CCNB1 NUP58 RAE1 NUP50 CCNB2 POM121 NUP93 NUP107 NEK9 CDK1 NEK6 PRKCA NUP62 PLK1 NDEL1 NUP188 PAFAH1B1 NUP35 NUP214 BANF1 NUP54 EMD CNEP1R1
NUP43 SEH1L LMNA AAAS NUP155 NUP85 NUP133 NUP98 NUP88 NUP205 PRKCB NUP210 NUP153 NUP37 VRK1 LPIN1 NUP160 TPR NUP42

Gene list: nuclear envelope disassembly
The controlled breakdown of the nuclear envelope in the context of a normal process. (Gene Ontology, GO_0051081)
Link: http://amigo.geneontology.org/amigo/term/GO:0051081
